# phosphate-containing compound metabolic process

Organism: Candida albicans SC5314
Source: Gene Ontology annotations
Aspect: biological process
Evidence codes: IBA biological aspect of ancestor; IEA electronic annotation; IGI genetic interaction; IMP mutant phenotype

The chemical reactions and pathways involving the phosphate group, the anion or salt of any phosphoric acid.

Genes annotated directly (4):
- PHO4 (phosphate-sensing transcription factor): acts upstream of or within, IMP PMID:20041210
- IPP1 (inorganic diphosphatase): acts upstream of or within, IEA | involved in, IBA
- CAALFM_C109440WA (inorganic diphosphatase): acts upstream of or within, IEA | involved in, IBA
- PHO85 (cyclin-dependent serine/threonine-protein kinase): acts upstream of or within, IGI with SGD:S000005952 PMID:10923026

Further genes annotated to more specific terms (136):
AKL1, ATG1, BCK1, BUB1, BUD32, CAALFM_C101400CA, CAALFM_C103470CA, CAALFM_C104640WA, CAALFM_C104780CA, CAALFM_C105370CA, CAALFM_C106360WA, CAALFM_C107640CA, CAALFM_C108860CA, CAALFM_C203760CA, CAALFM_C207530CA, CAALFM_C300790WA, CAALFM_C302260CA, CAALFM_C500750CA, CAALFM_C503150WA, CAALFM_C600230WA, CAALFM_C602160WA, CAALFM_C602190CA, CAALFM_C603040CA, CAALFM_C700840CA, CAALFM_C702220CA,
CAALFM_CR06040WA, CAALFM_CR07700WA, CAK1, CBK1, CDC14, CDC15, CDC28, CDC5, CEK1, CEK2, CHK1, CKA1, CKA2, CKB1, CKB2, CLA4, CMK1, CPP1, CRK1, CSK1, CWR1, DBF2, DPP1, DPP2, DPP3,
DUN1, ENV7, FPK1, FRK1, FUN31, GCN2, GIN4, HOG1, HRK1, HSL1, HST7, IME2, INP51, INP52, INP54, IPL1, IRE1, KIC1, KIN2, KIN28, KIN3, KNS1, KSP1, MIH1, MKC1,
MKK2, MPS1, NIK1, NPR1, OCA1, OCA6, PAN3, PBS2, PDK2, PKC1, PKH2, PKH3, POM1, PPG1, PPH3, PPS1, PPZ1, PRK1, PRR2, PSY2, PTC1, PTC2, PTC4, PTC5, PTC6,
PTC8, PTK2, PTP1, PTP2, PTP3, RAD53, RCK2, RIM11, RIM111, RIM15, RIO2, RTK1, SAC1, SAK1, SCH9, SHA3, SIT4, SIW14, SKY1, SKY2, SLN1, SNF1, SSK2, SSN3, STE11,
SWE1, TEP1, TPK1, TPK2, VPS15, VPS34, YAK1, YCK2, YCK22, YPK1, YVH1

Identifier: GO:0006796
Synonyms: phosphate metabolism
Parent terms: is a metabolic process
Child terms with annotated genes: phosphorylation (101); dephosphorylation (36)
